Organism: Homo sapiens
Source: miEAA, NPInter mature

microRNAs (1):
- hsa-miR-371a-3p

microRNA set: NONHSAG009233
